Organism: Homo sapiens
Source: DIANA-TarBase v9

Targets supported by HITS-CLIP (64):
ACTR3, ADK, AGO3, ANXA3, ATRN, CDV3, CEMIP2, CHD8, CMTM4, CNOT1, COX5A, DEDD, DEPDC7, DNAJC21, DYNLL2, EFTUD2, ETV3, FGFR3, GNPAT, GPRC5A, HELLS, IFT74, IGF1R, IPO7, KIF2C,
KIFAP3, KPNA4, LONRF1, MAPKAPK2, MEGF9, MTF2, NPAS2, PDS5A, PEG10, PHIP, PPP6C, PRDM1, PREPL, PTP4A2, PTPN12, PWP1, RAD17, RBM27, RBM27-POU4F3, RPS3, SEC24A, SEPTIN2, SET, SLC16A6, SNX27,
SSR3, STT3A, TARS1, TBL1XR1, TFDP2, TGIF1, UBE3C, UBR4, VDAC3, WDR44, YY1, ZC3H12C, ZFHX3, ZFP36L2

microRNA: hsa-miR-517-5p
